Organism: Homo sapiens
Source: Harmonizome dataset PFOCR Pathway Figure Associations 2024
Set type: pathway
Association: protein-pathway associations extracted from figures in published literature
Measurement: association by literature curation

Genes (9):
ATM ATR BAX BRCA1 CDC25A CDC25C CDK1 CDK2 PML

Gene list: PMC3132181__F2
Analysis of Individual Molecular Events of DNA Damage Response by Flow and Image Assisted Cytometry (Pathway Figure Optical Character Recognition, )
Study: PMC3132181
Link: https://pfocr.wikipathways.org/figures/PMC3132181__F2.html
